B230219D22Rik
Mus musculus, miEAA, miRTarBase mature

microRNAs (2):
- mmu-miR-26a-5p
- mmu-miR-425-5p
